# HOXC10 (homeobox C10)

Organism: Homo sapiens
Source: ChEA3 tissue library, circulatory
Content: genes co-expressed with the factor in samples of this tissue

Co-expressed genes (300):
GLS2, EPHA10, WNT10B, RP11-277P12.6, CHMP4BP1, RP5-862P8.2, CLDN16, SH3GL3, RP11-195F19.5, NOXO1, BAAT, AURKAP1, FBXO16, NRN1L, CNBD2, ZMYND15, EMX1, GFI1, FOXH1, NT5M, RP11-178C3.1, RP11-834C11.12, LAG3, GPR19, GPR55,
CTD-2006C1.13, RP11-366M4.15, MRPL40P1, ZAR1L, CLPS, MESP1, RP11-158I9.1, ZNF232, RPL30P11, ZNF569, MYBPC2, RP11-141C7.5, AC068044.1, TMPRSS11CP, NDUFB9P1, SMIM11P1, RP11-704M14.2, RP11-790I12.6, MTCO2P33, RP11-589N15.1, LAIR2, GARIN4, TRAJ4, PTP4A1P5, RP11-618I10.3,
TRAV5, RP11-63A23.2, RP11-164O23.5, ITIH4, H2BC2P, EFCAB14P1, TMPOP1, CTD-2200P10.3, RP11-622A1.1, OR10AA1P, SUGT1P2, RPSAP73, FCGR1CP, CYCSP44, RP11-791G16.5, RP3-477M7.5, SETP7, SULT6B1, RPL31P9, GOLGA8F, C1GALT1P1, CTD-2647E9.1, TMPRSS11A, CYCSP1, BARX1,
AGGF1P6, GS1-115M3.4, CTD-2057J6.2, CLUL1, SSX5, CYCSP43, RPS29P12, DPPA5P1, RP11-331H13.1, AC004920.2, RPL37P10, RPL17P11, C1DP4, KLF3P1, RPL39P28, RP11-190C22.1, WASHC2FP, GPATCH11P1, TPSD1, FRMD8P1, WNT10A, AC092651.1, HIGD1AP14, RP11-156G14.6, HIGD1AP3,
MRPS18CP4, AC074338.4, EIF4E2P2, CCDC157, RP11-829H16.1, RP6-22P16.1, FOXE1, NDUFS5P3, RP11-14K2.1, FCF1P7, H2BC20P, RP11-102M11.1, FUT3, TRBJ2-1, BIK, CLP1, RP11-561N12.2, FADS2B, CTD-2309H9.4, RPL37P2, RP11-366M4.17, HMGB3P18, KLF2P1, XTBD1P2, RPL21P24,
RPS19P1, AC009362.2, RP11-420K14.1, HMGN2P9, MRPS26, HMGN2P34, CYCSP30, TMEM114, TRAJ32, RP11-402P6.6, CRLF2, RP11-68I18.2, CTD-2353N24.1, DIRC3, RP11-96L14.7, HMGN2P24, CPA3, OR2T11, RPL13AP, CCL8, RPS19P3, RPL39P33, RP11-1217F2.1, SMIM35, ZNF735,
OR4F13P, CTC-470C15.1, RP13-198D9.4, RPL37P1, SLC7A5P1, NDUFB4P12, RP11-446P9.1, RP11-820K3.3, RP13-444K19.1, AC007325.1, RPL21P122, GOLGA8G, AGGF1P9, RPL31P12, LGALS7B, LAMTOR3P2, RP4-799P18.5, HIGD1AP12, C19orf38, EIF1P1, SKAP1, RP5-882O7.1, RPS26P43, EIF3KP3, SLC18A2,
RPS15AP1, CTD-2509G16.1, H3C9P, AOC1, NCF1B, HCG4P11, SLC39A5, AF241726.2, FFAR1, AC007389.2, SDR42E2, MAP3K15, HMGN2P30, RP11-268I9.4, MTCO3P8, AC025750.5, RP5-1118D24.2, POLR3GP1, CICP12, SNRPEP5, ZNF17, AL132640.1, RP11-410C4.1, CTD-2299I21.1, NEURL1,
HMGB1P19, RP5-1174J21.1, CYCSP28, FAM238A, RP11-1094M14.7, RPS15AP18, RP1-273G13.2, TCHH, RP4-814D15.2, SPMIP11, LYSMD2, RPL31P7, LRRC61, CEACAM4, TLCD3B, CYB5AP4, ILDR1, H3P36, CST5, RP11-174N3.4, TERB1, RPL18AP15, FTH1P22, FAM178B, WDR70,
ASGR2, TRAJ50, EIF1P6, AC006042.8, ARL6IP1P2, UBE2V1P3, C1DP2, C1DP3, CTC-398G3.1, GZMA, RPL23AP19, SRRM1P3, RPL23AP38, CYP21A2, MED28P4, PITHD1, FAM133CP, FAT2, RPS27P20, RP11-78H18.2, PAEP, CABYR, RNF43, RP11-159F24.2, ZNF679,
RP11-214O14.1, CTD-3066C23.1, AKNAD1, HAVCR1, AL049794.1, RP11-15P13.1, RP11-3K24.2, RP5-828K20.1, RPL23AP16, ZDHHC11B, RPL35P6, TTLL10, CYCSP20, RP11-699A7.1, HMGN2P3, ZNF204P, RP11-388B24.4, RP11-973N13.5, RPL31P28, AC108059.2, MIOX, RP11-480N24.4, IFITM8P, VSIG1, RPS20P1,
TMSB4XP2, AC007906.1, CT55, LINC03040, RP11-158D2.1, NHERF1, RP5-875O13.6, MED31, RPS17P14, RP11-457M11.6, TRGV4, GPR42, EIF4A1P12, ZNF10, AC007679.4, RP11-443I9.1, IL2, RPS15AP9, ATP5PDP2, AL355480.4, CH17-385C13.2, BP-2168N6.3, SYTL3, RP11-10F11.4, RP5-1099D15.1
